Compounds and their targets, Probes & Drugs
Organism: Homo sapiens

PD216747: FSCN1 (biochemical pActivity 5.7)
SCH 202676 hydrobromide: FSCN1 (biochemical pActivity 6.3)
NP-G2-044: FSCN1 (inhibitor)
FSH receptor antagonist 1: FSHR (biochemical pActivity 6.27; cellular pActivity 8.0)
SYD5115: FSHR (biochemical pActivity 6.59; cellular pActivity 6.59); TSHR (cellular pActivity 7.18)
ORG 274179-0: FSHR (biochemical pActivity 7.77); TSHR (cellular pActivity 7.96)
PD128106: FSHR (biochemical pActivity 8.92; cellular pActivity 8.1)
Caryophyllene oxide: FTH1 (biochemical pActivity 9.0)
PD194953: FTH1 (inhibitor; covalent)
Ferric pyrophosphate: FTL (binding agent); HBA1 (binding agent); HBB (binding agent)
Sodium ferric gluconate complex: FTL (binding agent); HBB (binding agent); HBA1 (binding agent)
PD232241: FTL (biochemical pActivity 4.25)
PD228704: FTL (biochemical pActivity 4.25); ALDH1A1 (biochemical pActivity 4.35)
WAY-311474: FTL (biochemical pActivity 4.25); ALDH1A1 (biochemical pActivity 4.4)
AVOCATIN B: FTL (biochemical pActivity 4.3)
PD061724: FTL (biochemical pActivity 4.3)
WAY-386336: FTL (biochemical pActivity 4.3)
WAY-118304: FTL (biochemical pActivity 4.3)
PD210230: FTL (biochemical pActivity 4.3)
PD230153: FTL (biochemical pActivity 4.3)
PD232406: FTL (biochemical pActivity 4.3)
PD233919: FTL (biochemical pActivity 4.3)
PD241192: FTL (biochemical pActivity 4.3)
WAY-380211: FTL (biochemical pActivity 4.3); ALDH1A1 (biochemical pActivity 4.65); TSHR (biochemical pActivity 4.4)
Antibacterial agent 117: FTL (biochemical pActivity 4.3); AMPC (biochemical pActivity 4.5)
WAY-278155: FTL (biochemical pActivity 4.3); GAA (biochemical pActivity 4.6); RORC (biochemical pActivity 4.65)
WAY-381401: FTL (biochemical pActivity 4.3); KMT2A (biochemical pActivity 4.85); MEN1 (biochemical pActivity 4.85)
WAY-616165: FTL (biochemical pActivity 4.3); LMNA (biochemical pActivity 4.7)
PD231864: FTL (biochemical pActivity 4.3); LMNA (biochemical pActivity 5.0)
PD229303: FTL (biochemical pActivity 4.3); MAPT (biochemical pActivity 4.78); TP53 (biochemical pActivity 4.6)
Gomisin M2: FTL (biochemical pActivity 4.3); POLB (biochemical pActivity 4.0)
PD228171: FTL (biochemical pActivity 4.3); POLB (biochemical pActivity 4.35); TP53 (biochemical pActivity 6.7)
PD233488: FTL (biochemical pActivity 4.3); TP53 (biochemical pActivity 7.7)
ML067 Analog: FTL (biochemical pActivity 4.35)
MMV666109: FTL (biochemical pActivity 4.35)
WAY-625738: FTL (biochemical pActivity 4.35)
WAY-646877: FTL (biochemical pActivity 4.35)
WAY-300580: FTL (biochemical pActivity 4.35)
Qstatin: FTL (biochemical pActivity 4.35)
PD241258: FTL (biochemical pActivity 4.35)
